Disease: familial dysautonomia
Species: Rattus norvegicus
Database: Alliance of Genome Resources disease annotations
Description: A hereditary sensory and autonomic neuropathy characterized by progressive degeneration of sensory and autonomic neurons with congenital or neonatal onset resulting in impaired pain and temperature perception and profound dysautonomia that has material basis in homozygous or compound heterozygous mutation in the ELP1 gene on chromosome 9q31. Common signs and symptoms include gastrointestinal dysfunction with vomiting crises, recurrent aspiration pneumonia, altered sensitivity to pain and temperature, extreme blood pressure variability with postural hypotension, hypotonia, decreased or absent deep tendon reflexes, decreased taste and absence of fungiform papillae of the tongue, alacrima, and early or sudden death.
Identifier: DOID:11589
Synonyms: dominant hereditary sensory neuropathy, type 3; dominant hereditary sensory neuropathy, type III; DYS; familial autonomic nervous dysfunction; FD; hereditary and autonomic neuropathy, type III
Parent terms: is a hereditary sensory and autonomic neuropathy; is a autosomal recessive disease; is a syndrome; is a Primary Dysautonomias
Evidence codes: IEA electronic annotation

Associated genes (2):
- Elp1 (elongator acetyltransferase complex subunit 1): implicated via orthology, IEA based on ELP1 (Hsa), Elp1 (Mmu), IKI3 (Sce), elpc-1 (Cel)
- Elp3 (elongator acetyltransferase complex subunit 3): implicated via orthology, IEA based on elpc-3 (Cel)
